Organism: Mus musculus
Source: miEAA, GO Annotations indirect mature

microRNAs (33):
mmu-miR-3110-5p, mmu-miR-302b-3p, mmu-miR-324-3p, mmu-miR-15a-5p, mmu-miR-17-5p, mmu-miR-362-3p, mmu-miR-294-3p, mmu-miR-5135, mmu-miR-302a-3p, mmu-miR-295-3p, mmu-miR-1195, mmu-miR-3087-3p, mmu-miR-5125, mmu-miR-150-5p, mmu-miR-136-5p, mmu-miR-5127, mmu-miR-1981-5p, mmu-miR-105, mmu-miR-378a-3p, mmu-miR-1199-5p, mmu-miR-3089-5p, mmu-miR-1896, mmu-miR-665-3p, mmu-miR-7b-5p, mmu-miR-709,
mmu-miR-302d-3p, mmu-miR-3470b, mmu-miR-291a-3p, mmu-miR-329-3p, mmu-miR-298-5p, mmu-miR-434-3p, mmu-miR-667-3p, mmu-miR-1971

microRNA set: telomerase RNA binding (GO:0070034)
